Set: heart jogging
Species: Danio rerio
Database: FishEnrichr library Phenotype GeneRIF Predicted zscore
Set type: genes predicted for the term from their co-expression with genes already linked to it

Genes (66):
- pgr (progesterone receptor)
- nr5a1a (nuclear receptor subfamily 5, group A, member 1a)
- reep6 (receptor accessory protein 6)
- zic2a (zic family member 2 (odd-paired homolog, Drosophila), a)
- znfl1 (zinc finger-like gene 1)
- tnni1a (troponin I type 1a (skeletal, slow))
- dnaaf11 (dynein axonemal assembly factor 11)
- aicda (activation induced cytidine deaminase)
- hsp70.3 (heat shock cognate 70-kd protein, tandem duplicate 3)
- neurog3 (neurogenin 3)
- tll1 (tolloid-like 1)
- ftr82 (finTRIM family, member 82)
- tbx16 (T-box transcription factor 16)
- pnrc2 (proline-rich nuclear receptor coactivator 2)
- hsp90aa1.2 (heat shock protein 90 alpha family class A member 1, tandem duplicate 2)
- bmp7a (bone morphogenetic protein 7a)
- prickle1a (prickle homolog 1a)
- elovl7b (ELOVL fatty acid elongase 7b)
- asb11 (ankyrin repeat and SOCS box containing 11)
- med10 (mediator complex subunit 10)
- zic2b (zic family member 2 (odd-paired homolog, Drosophila) b)
- sim1a (SIM bHLH transcription factor 1a)
- hoxb1a (homeobox B1a)
- klf17 (KLF transcription factor 17)
- kcnip3b (potassium voltage-gated channel interacting protein 3b)
- spon1b (spondin 1b)
- ctnnb1 (catenin beta 1)
- cxcr2 (C-X-C motif chemokine receptor 2)
- hs2st1a (heparan sulfate 2-O-sulfotransferase 1a)
- msi2b (musashi RNA-binding protein 2b)
- hcrt (hypocretin neuropeptide precursor)
- sox17 (SRY-box transcription factor 17)
- dhx33 (DEAH-box helicase 33)
- pth1b (parathyroid hormone 1b)
- eps15l1a (epidermal growth factor receptor pathway substrate 15 like 1a)
- snai1b (snail family zinc finger 1b)
- ifng1r (interferon gamma related)
- cyp2aa9 (cytochrome P450, family 2, subfamily AA, polypeptide 9)
- rxfp1 (relaxin family peptide receptor 1)
- cyp19a1a (cytochrome P450 family 19 subfamily A member 1a)
- cyp11a1.1 (cytochrome P450 family 11 subfamily A member 1, tandem duplicate 1)
- npas4l (neuronal PAS domain protein 4 like)
- mmachc (metabolism of cobalamin associated C)
- fgf23 (fibroblast growth factor 23)
- pth4 (parathyroid hormone 4)
- pou5f3 (POU domain, class 5, transcription factor 3)
- emx3 (empty spiracles homeobox 3)
- kif7 (kinesin family member 7)
- cert1a (ceramide transporter 1a)
- mul2 (mitochondrial E3 ubiquitin protein ligase 2)
- ncoa2 (nuclear receptor coactivator 2)
- slit2 (slit homolog 2 (Drosophila))
- mespba (mesoderm posterior ba)
- greb1 (growth regulating estrogen receptor binding 1)
- fgf5 (fibroblast growth factor 5)
- pax3b (paired box 3b)
- tafazzin (tafazzin, phospholipid-lysophospholipid transacylase)
- gcgrb (glucagon receptor b)
- ghsra (growth hormone secretagogue receptor a)
- cers2b (ceramide synthase 2b)
- cyp21a2 (cytochrome P450 family 21 subfamily A member 2)
- tbx16l (T-box transcription factor 16, like)
- lama1 (laminin subunit alpha 1)
- ndr2 (nodal-related 2)
- gle1 (GLE1 RNA export mediator)
- wnt3a (wingless-type MMTV integration site family, member 3A)
